Organism: Mus musculus
Source: Mouse Genome Informatics, Mammalian Phenotype annotations of single-gene genotypes

Genes whose perturbation gives this phenotype (1):
- Arpc1b (actin related protein 2/3 complex, subunit 1B): Arpc1b<tm1a(EUCOMM)Wtsi>/Arpc1b<tm1a(EUCOMM)Wtsi>

Phenotype: decreased marginal zone precursor B cell number
reduction in the number of CD23-positive, CD21-positive B cells in the marginal zone of lymphoid tissues
Identifier: MP:0013768
Synonyms: reduced marginal zone precursor B cell number
Parent terms: is a decreased mature B cell number
